Organism: Mus musculus
Source: Rat Genome Database disease ontology annotations
Evidence codes: IAGP association of genotype and phenotype; ISO sequence orthology

Genes annotated directly (5):
- mt-Nd5 (NADH dehydrogenase 5, mitochondrial): ISO from ClinVar
- mt-Nd6 (NADH dehydrogenase 6, mitochondrial): ISO from ClinVar PMID:21457906
- Mtfp1 (mitochondrial fission process 1): ISO PMID:19492057
- Park7: ISO from ClinVar
- Pink1 (PTEN induced putative kinase 1): IAGP from MouseDO; ISO from OMIM; ISO from ClinVar PMID:15087508; 1 more

Disease: Parkinson's disease 6
An early-onset Parkinson's disease that has material basis in mutations in the PINK1 gene on chromosome 1p36.12.
Identifier: DOID:0060369
Synonyms: autosomal recessive early-onset Parkinson's disease 6; autosomal recessive early-onset Parkinson disease 6; early-onset Parkinson disease 6; PARK6; Parkinson disease 6; PINK1-related parkinsonism
Parent terms: is a autosomal recessive disease; is a early-onset Parkinson's disease; is a digenic disease
